Organism: Mus musculus
Source: Rat Genome Database disease ontology annotations
Evidence codes: IEP expression pattern

Genes annotated directly (1):
- Tlr4 (toll-like receptor 4): IEP PMID:12781911

Further genes annotated to more specific terms (15):
Nfkb2, Stat1, Pdcd1, Ncr1, Was, Irf7, Il21r, Cd274, Clec12a, Nfkb1, Stat2, Irf9, Il1rl1, Ifnar1, Ifngr1

Disease: viral meningitis
A meningitis that has material basis in a viral infection.
Identifier: DOID:10310
Synonyms: viral meningitides
Parent terms: is a Central Nervous System Viral Diseases; is a meningitis
Child terms with annotated genes: lymphocytic choriomeningitis (15)
